# short-chain fatty acyl-CoA dehydrogenase activity

Organism: Rattus norvegicus
Source: Gene Ontology annotations
Aspect: molecular function
Evidence codes: EXP inferred from experiment; IBA biological aspect of ancestor; IDA direct assay; IEA electronic annotation; ISO sequence orthology

Catalysis of the reaction: a short-chain 2,3-saturated fatty acyl-CoA + H+ + oxidized [electron-transfer flavoprotein] = a short-chain (2E)-enoyl-CoA + reduced [electron-transfer flavoprotein]. A short-chain fatty acid has an aliphatic tail containing fewer than 6 carbons.

Genes annotated directly (4):
- Acadm (acyl-CoA dehydrogenase medium chain): enables, IEA
- Acads (acyl-CoA dehydrogenase short chain): enables, EXP PMID:3968063; IEA; IBA; ISO
- Acadsb (acyl-CoA dehydrogenase, short/branched chain): enables, IDA PMID:8660691; IEA; ISO
- Ivd (isovaleryl-CoA dehydrogenase): enables, IEA

Further genes annotated to more specific terms (1):
- Acad8 (acyl-CoA dehydrogenase family, member 8)

Identifier: GO:0016937
Synonyms: short-chain acyl CoA dehydrogenase; short-chain-acyl-CoA dehydrogenase activity
Parent terms: is a acyl-CoA dehydrogenase activity
Child terms with annotated genes: short-chain 2-methyl fatty acyl-CoA dehydrogenase activity (2); 3-methylbutanoyl-CoA dehydrogenase activity (1)
